# NONMMUG020621

Organism: Mus musculus
Source: miEAA, NPInter mature

microRNAs (19):
mmu-miR-292a-5p mmu-miR-338-3p mmu-miR-370-3p mmu-miR-7229-5p mmu-miR-665-3p mmu-miR-6339 mmu-miR-411-3p mmu-miR-92a-3p mmu-miR-1193-3p mmu-miR-293-5p mmu-miR-363-3p mmu-miR-92b-3p mmu-miR-376c-3p mmu-miR-290a-5p mmu-miR-493-3p mmu-miR-183-5p mmu-miR-365-3p mmu-miR-7b-5p mmu-miR-590-5p
